# BIOCARTA_CASPASE_PATHWAY

Organism: Homo sapiens
Source: MSigDB C2, Enrichment Map gene sets

Genes (17):
PRF1, CASP10, LMNB2, CASP2, BIRC2, CASP8, LMNA, DFFB, ARHGDIB, DFFA, CASP3, CASP4, CASP6, BIRC3, CASP9, APAF1, PARP1
